# vacuole-isolation membrane contact site

Organism: Mus musculus
Source: Gene Ontology annotations
Aspect: cellular component
Evidence codes: IEA electronic annotation; ISO sequence orthology; ISS sequence or structural similarity

An organelle membrane contact site formed at the junction of the vacuolar membrane and the isolation membrane or phagophore in response to starvation or other stresses, leading to the formation of the autophagosome.

Genes annotated directly (1):
- Atg16l1 (autophagy related 16 like 1): located in, ISS; IEA; ISO

Identifier: GO:0120095
Synonyms: vacuole-IM contact site; vacuole-phagophore contact site
Parent terms: is a organelle membrane contact site
